KEGG_MEDICUS_REFERENCE_CYTOMATRIX_AT_THE_ACTIVE_ZONE_CAZ_PROTEIN_COMPLEX
Homo sapiens, MSigDB 2026.2.Hs, KEGG MEDICUS pathways

Pathway Definition from KEGG: PCLO+BSN == ERC2 == RIMS1 == UNC13A,UNC13B,UNC13C == RAB3A,STX1A. Cytomatrix at the active zone (CAZ) protein complex. Pathway ID: N01856. Pathway type: Reference. Pathway class: nt06541 Cytoskeleton in neurons.

Exact source: N01856

Members (9):
RAB3A, ERC2, PCLO, UNC13B, RIMS1, BSN, UNC13A, UNC13C, STX1A
